negative regulation of renal sodium excretion
Bos taurus, Gene Ontology annotations

Any process that decreases the amount of sodium excreted in urine over a unit of time.

Identifier: GO:0035814
Parent terms: is a regulation of renal sodium excretion; is a negative regulation of secretion; is a negative regulation of multicellular organismal process
Regulates: negatively regulates renal sodium excretion
Aspect: biological process
Evidence codes: ISS sequence or structural similarity

Genes annotated directly (1):
- SPX (spexin hormone): involved in, ISS
